# Malignant neoplasm of thyroid

Organism: Homo sapiens
Source: DisGeNET, all sources
Class: Neoplastic Process

Score 0.3 or more (5):
- BRAF (B-Raf proto-oncogene, serine/threonine kinase)
- RET (ret proto-oncogene)
- KRAS (KRas proto-oncogene, GTPase)
- PRKAR1A (protein kinase cAMP-dependent type I regulatory subunit alpha)
- NRAS (NRAS proto-oncogene, GTPase)

Score 0.1 to 0.3 (27):
AKT1, CTNNB1, EGFR, F9, FOXE1, CXCL8, LGALS3, PIK3CA, PIK3CB, PIK3CD, PIK3CG, PPARG, TAS2R38, PTCH1, PTEN, SLC5A5, TERT, TG, TP53, TPO, TSHR, VEGFA, PAX8, CCDC6, TPCN1,
HT, LOC110806263

Score below 0.1, mostly text-mined (917):
CDKN2A, CD274, MTOR, MAPK1, XRCC1, GSTT1, STAT3, SGSM3, CALCA, EPHB2, FGFR2, IGF1, MMP2, NOTCH1, NTRK1, MAP2K7, TGFB1, NKX2-1, XRCC3, PROM1, RASSF1, MIR146B, ALK, ERBB2, GSTM1,
GSTP1, HRAS, KRT19, MTHFR, MUC1, THRB, NCOA4, TNFSF10, SMUG1, ATM, CCND1, BDNF, PTTG1IP, RUNX2, CYP1A1, CYP19A1, EGF, EZH2, GDF1, HABP2, HIF1A, IL10, LOX, NFE2L2, SLC26A4,
MAP2K1, RAF1, RELA, RNH1, S100A4, SYT1, ZEB1, THBS1, TNF, YAP1, PPP1R13L, SHC3, TMPRSS4, GORASP1, WNK1, PTCSC3, PARP1, ALB, APC, CD44, CCR6, ECM1, ESR1, FGF2, FHIT,
FN1, FOLH1, FUCA1, GABPA, HMGA1, FOXA1, ICAM1, IDH1, IDH2, IFI27, IGF1R, IL6, KDR, LCN2, MET, MYC, PAK1, PKM, PSMD9, PTH, RAP1GAP, RARB, SLC2A1, SST, TP73,
TPM3, TWIST1, VEGFC, HMGA2, RASAL1, BECN1, IQGAP1, SLIT2, ZNRD2, TXNRD2, DCTN6, CHEK2, DICER1, PATZ1, SOSTDC1, HPGDS, TMED7, ZNF395, TCIM, ARHGAP24, AFAP1-AS1, SLCO6A1, PRIMA1, SNHG15, TICAM2,
GSTK1, MALAT1, MIR126, MIR21, MIR221, UCA1, TMED7-TICAM2, H3P23, H3P10, NAT2, GRK2, FAS, BCL2, CAV1, CCND2, CD40, CDK2, CDK4, CDK5, MAP3K8, CYP3A4, CYP24A1, DPP4, RCAN1, DUSP6,
EIF1AX, EIF4E, ESR2, ETV6, PTK2B, FGFR4, FOXO3, FOS, GOT2, GPER1, GSTM2, H2AX, HDAC2, NRG1, HSP90AA1, TNC, IGF2, IL4, CXCR1, LAMB3, LEP, TACSTD2, SMAD4, MBL2, MLH1,
MMP1, MMP9, MT-CO2, NTRK3, PCNA, PDCD1, PDGFRA, SERPINB5, POU5F1, PTGS2, PTPN11, NECTIN1, RAD51, RPE65, SAI1, CCL2, SDHB, SDHD, SOD3, SPP1, STC1, STK11, STRN, TAF1, TFF3,
THRA, SEC62, TP53BP1, TSC2, TXN, UBE2N, UVRAG, VCP, VDR, VIM, WT1, CXCR4, BAP1, PPM1D, TP63, INPP4B, SPHK1, PTTG1, IL32, KL, GDF15, BAG3, NR1D1, HDAC9, AKT3,
TXNIP, PDPN, WDR3, CKAP4, ZHX2, MMRN1, SIRT3, SIRT1, CBX7, LINC00312, ZMYND10, KRT20, FBLIM1, GOPC, SMURF1, NDRG2, MUL1, SNHG7, CCDC80, KLB, DACT2, MIR146A, MIR148A, MIR150, MIR19A,
MIR20A, MIR204, MIR205, MIR27A, MIR338, MIR375, MIR497, MIR524, POU5F1P3, POU5F1P4, MIR625, HOTAIR, VTRNA2-1, KLLN, MTCO2P12, ABO, ACTB, ACVR1B, PARP4, AFM, AHR, ALDH1A1, ALOX12, ALOX15, AMBP,
AMH, ANPEP, ANXA1, ANXA5, ANXA6, APRT, KLK3, AQP4, AR, ARAF, ARG1, ARG2, RHOA, ARR3, ARSA, ATF1, ATIC, ATP5F1E, BAAT, BCAT2, CEACAM1, BID, BLM, BMP1, BMP4,
BRCA2, BSG, KLF5, BTG1, BUB1, BUB1B, TSPO, DDR1, CAMP, CASP8, CASR, CAT, RUNX3, CCNG2, CD3D, MS4A1, CD34, CD40LG, CD63, CD68, CD74, ADGRE5, CDH1, CDH5, CDH6,
CDKN1B, CDKN2B, CEACAM5, CETN1, RCC1, CLU, CCR7, CNTN1, COL1A1, COL11A2, CREBBP, CRK, CRYGD, CRYZ, MAPK14, CSF1, CSF1R, CTAG1B, CCN2, CTLA4, CXADR, ACE, AKR1C2, DDIT3, DDT,
DECR1, CYB5R3, NQO1, DIAPH1, SARDH, DNMT1, DNMT3A, DUSP4, DUSP5, EDN1, EFNB2, ELAVL1, ELF3, ELK1, ERCC2, ERCC5, ETFA, FABP4, FAP, FGF3, FGF13, FGFR1, FH, FOXM1, FLT3,
FOSB, FRA16D, FYN, GAP43, GAPDH, GAS6, GDNF, GEM, GH1, GHRH, GJB3, GPC3, GNAS, GPD2, GPX1, GPX3, GRB14, CXCL1, GYPA, HDAC1, HGF, HLA-G, MR1, HMGB1, HMOX1,
HNRNPD, HNRNPF, HOXC10, HPT, HSPA5, HSPA9, ID1, ID3, IFNA1, IFNA13, IFNG, IGFBP1, IGFBP4, IGFBP7, IGSF1, IL1A, IL1B, IL1R1, IL2, CXCR2, IL13RA2, IL17A, IL18, ILK, IDO1,
CXCL10, INSR, IRF5, IRS1, ITGA3, ITGAM, JUN, JUNB, JUND, CD82, KIR2DS5, KIR3DL1, KISS1, KIT, KIF22, L1CAM, LASP1, LDHA, LETM1, LGALS1, LIG4, LIMK1, LOXL2, LPA, LRP4,
BCAM, EPCAM, SMAD3, MC1R, MCL1, MCM7, MDM2, MEN1, MFAP1, KITLG, MGMT, MKI67, MMP7, MMP11, MMP14, MRC1, ABCC1, CITED1, MST1, MT1A, MT1G, MT1M, MYO1F, MUTYH, MVD,
MYCN, MYH9, NCAM1, NFIL3, NFKB1, NNMT, NOTCH3, NOVA1, NRCAM, TNFRSF11B, PA2G4, PAEP, PRKN, PCBP1, SERPINA5, PECAM1, PEG3, PGR, ABCB1, SERPINA1, PITX2, POU5F1B, PPP6C, PRKAA1, PRKAA2,
PRKAB1, PRKCA, PRKCB, PRKCQ, PRKDC, MAPK3, MAPK8, EIF2AK2, PROX1, PTGDS, PTMA, PTMAP4, PTMS, PTPN2, PTPRF, PTPRJ, RAD52, RAP1B, RASGRF1, RBBP4, OPN1LW, RGS4, RLN2, RNASE1, RNASE3,
ABCE1, ROS1, RPL36A, S100A1, SORT1, S100B, SCN10A, CCL15, CCL20, SGK1, SHH, SKP2, SLC1A3, SLC6A9, SLC7A1, SLC16A2, SLIT3, SNAI2, HLTF, SNAI1, SORD, SOX9, SOX11, SPG7, SRC,
SRP72, SSTR3, SSX2, STK3, STK4, TBX1, TAFAZZIN, TBX15, TCF3, TCP1, TEK, TEP1, TFAP2B, TIAM1, TIMP1, TIMP3, TIMP4, TRPC1, TSC1, TSG101, TTF1, TXNRD1, UCHL1, UPP1, USF1,
USF2, VDAC1, VHL, EZR, WIPF1, WRN, XIST, XRCC2, XRCC4, XRCC5, YES1, YY1, ZIC1, ZNF20, BTG2, IL1R2, AIMP2, SHOC2, IFT88, SLC7A5, TKTL1, FZD4, FZD8, RECK, CAVIN2,
TTF2, AGPS, BHLHE40, MADD, PTCH2, NCOA1, PEA15, CDC23, MBTPS1, RAB11A, KSR1, AKAP4, SOCS3, SPAG9, CLDN1, SLC16A4, SLC16A3, CCNE2, PDLIM7, S1PR2, MMP20, TRIP13, UBE4A, GRAP2, ABCG2,
GSTO1, MAP4K4, CLOCK, RASSF2, EIF4A3, TOMM20, KEAP1, PJA2, ZBTB5, FGF19, MED12, NR1I3, RBX1, REC8, HDAC6, ABCB6, HUWE1, NAMPT, AKAP9, PDZK1IP1, PSME3, TRIM13, CTDSPL, SPRY2, CITED2,
BASP1, HMGN4, SEC23B, CIB1, NPC2, AHSA1, POSTN, IGF2BP3, HPSE, LILRB1, HCP5, GADD45G, SDS, OGFR, UBE2C, RNF139, SLCO2B1, CRIPTOP6, COPZ1, DKK1, TBC1D9, NEMP1, SASH1, SIRT4, ANGPTL2,
LPAR3, SNHG1, PPP1R15A, TRIM29, PRDX5, TMT1A, ABI3BP, RNF19A, POT1, LRIG1, POLDIP2, NOC2L, FGF21, EHF, FOXD3, NOX1, LAT, TSPAN13, DKK3, SNX5, IL37, RGCC, HIPK2, PYCARD, TFCP2L1,
OBP2A, SPANXA1, ADGRE2, STOML2, DUOX2, NOX4, DELEC1, IL22, F11R, FOXP3, NDUFA13, SDF4, REV1, CXXC5, SIRT7, IL23A, GINS2, WWOX, FXYD5, CPSF2, ERRFI1, MIEF1, SLC35F2, TRIM44, GATAD2A,
SYTL2, RASIP1, TUG1, ATG16L1, PIWIL2, ZNF654, FBXW7, LGR4, SAGE1, IL17RB, HIF1AN, MREG, WDR11, TMEM184C, PAG1, USE1, PCBP4, SLURP1, PELI1, AICDA, INTS2, XPO5, SRGAP1, MIB1, SEMA6A,
KLHL14, NCOA5, ANKRD36B, HAMP, CXCL16, IL21, ACE2, LGR6, ALX4, GAS5, C14orf93, TINAGL1, SOX17, INF2, CREB3L2, MARCKSL1, GATM, UBE2Z, GGCT, MAPKAP1, FSD1, BHLHE41, TCTN1, RHBDF2, VTCN1,
TCEAL4, WLS, FHOD3, PPP1R2C, ULBP2, LIMD2, SPRY4, RASSF5, FAM107B, FSD1L, MRO, ING5, PROK1, CARD11, FOXD2-AS1, RTN4IP1, MASTL, MIR22HG, MTDH, DNER, PKHD1L1, PRDM6, PRRT2, CYTOR, LINC00313,
LMTK3, VASN, NIBAN1, MRGPRX3, MRGPRX4, LRRK2, PPARGC1B, GPR151, MUC15, SPC24, HORMAD2, CBLL2, DEUP1, SLC5A8, OXER1, ZCCHC12, ZNF367, TMT1B, FLCN, ANO5, DIPK2A, USF3, UNC5B, GPRC6A, CTAG1A,
CASC2, MRGPRX1, NEAT1, ATG9B, CLEC4D, RSPO2, ZNF677, BMP8A, IYD, LINC01194, MIRLET7C, MIR100, MIR106A, MIR106B, MIR125A, MIR132, MIR137, MIR139, MIR143, MIR145, MIR154, MIR15A, MIR17, MIR18A, MIR182,
MIR184, MIR196A2, MIR197, MIR206, MIR211, MIR212, MIR214, MIR217, MIR218-1, MIR218-2, MIR222, MIR25, MIR26B, MIR296, MIR299, MIR30A, MIR30D, MIR34A, MIR7-1, MIR7-2, MIR7-3, NR2F1-AS1, NRARP, VN1R17P, ZFAS1,
GPR166P, MIR326, MIR330, MIR335, MIR340, MIR369, MIR370, MIR361, MIR383, DUXAP9, MIR429, MIR451A, MIR510, RASSF10, PARP4P2, LOC646736, CXADRP1, MIR539, MIR592, MIR622, MIR639, MIR650, SSX2B, UNC5B-AS1, MIR873,
TMC6, MIR1225, MANCR, MIR4319, PROX1-AS1, CCAT1, MICA, SPRY4-IT1, FALEC, OPCML-IT1, BANCR, LINC00210, FOXD3-AS1, PANDAR, DARS1-AS1, PTCSC2, LINC01410

UMLS: C0007115
